Gene set: neuron fate determination
Species: Homo sapiens
Database: Harmonizome dataset GO Biological Process Annotations 2015
Description: The process in which a cell becomes capable of differentiating autonomously into a neuron regardless of its environment; upon determination, the cell fate cannot be reversed. (Gene Ontology, GO_0048664)
Link: http://amigo.geneontology.org/amigo/term/GO:0048664
Set type: biological process

Genes (8):
- OTX2 (orthodenticle homeobox 2)
- HES1 (hes family bHLH transcription factor 1)
- LBX1 (ladybird homeobox 1)
- NKX2-2 (NK2 homeobox 2)
- WNT1 (Wnt family member 1)
- ATOH1 (atonal bHLH transcription factor 1)
- CDC42 (cell division cycle 42)
- HES5 (hes family bHLH transcription factor 5)
